Organism: Mus musculus
Source: miEAA, miRPathDB GO Biological process mature

microRNAs (7):
mmu-miR-135b-5p, mmu-miR-135a-5p, mmu-miR-2861, mmu-miR-378b, mmu-miR-713, mmu-miR-369-5p, mmu-miR-151-3p

microRNA set: negative regulation of nucleic acid-templated transcription
